serine-type endopeptidase activity
Nakaseomyces glabratus CBS 138, Gene Ontology annotations

Catalysis of the hydrolysis of internal, alpha-peptide bonds in a polypeptide chain by a catalytic mechanism that involves a catalytic triad consisting of a serine nucleophile that is activated by a proton relay involving an acidic residue (e.g. aspartate or glutamate) and a basic residue (usually histidine).

Identifier: GO:0004252
Parent terms: is a endopeptidase activity; is a serine-type peptidase activity
Aspect: molecular function
Evidence codes: IEA electronic annotation; ISA sequence alignment

Genes annotated directly (1):
- KEX2 (kexin KEX2): enables, ISA PMID:11580846

Genes annotated directly: enables, IEA (9):
- CAGL0L10802g
- CAGL0F05951g
- CAGL0J04422g
- CAGL0L13266g
- CAGL0J00583g
- CAGL0H00803g
- CAGL0F06721g
- CAGL0E02651g
- CAGL0I00682g
